Organism: Homo sapiens
Source: ChEA3, GTEx co-expression library
Content: the 300 genes whose expression follows the factor's most closely across GTEx samples

Co-expressed genes (300):
ZNF549, ZNF528, ZNF606, RIC3, ZNF793, GOLGA8A, TRMT9B, ZNF551, LUC7L3, HECTD4, POGZ, TSC1, ZNF211, ZNF767P, ZNF493, DOP1A, ZNF133, OSGEP, ZNF248, EPM2AIP1, ZNF875, ZNF251, PNISR, VN1R1, KLHL3,
ZNF780B, CROCCP3, MTERF4, MORN1, ZNF334, SLC25A27, ZNF382, ZNF337, ZNF154, ZNF776, SNRNP70, ZNF135, ZNF605, WSCD2, CIRBP, ZNF529, MTERF2, GPRASP1, ZNF419, ZNF540, ZNF682, MTCL2, MATCAP1, ARVCF, SYNE1,
ZNF439, ABLIM1, TLE2, PLEKHD1, ZSCAN30, KCNC3, DDX17, C2CD5, STXBP5L, CPLANE1, LINC01772, TMEM120B, MICAL3, RBFOX2, ALS2, RPAP2, CLK4, MAPK8IP3, VWC2, BRICD5, RAD51-AS1, ZFP14, PLA2G4B, ZNF182, ZNF250,
ZBTB46, ZIK1, MTCL1, RBM4B, STARD4-AS1, ZNF721, ZNF790-AS1, ZNF585B, CAPRIN2, TMEM147-AS1, ZNF521, ZNF157, ANK3, EML5, ATN1, REV1, L3MBTL1, GRIN2C, SLC35F4, FRMPD3, ZNF75A, NEURL4, PAXIP1-DT, PRRC2B, LINC02210,
PKD1, ZNF671, KIAA1614, TUBGCP6, MRPS25, AFG3L1P, TRIM52, ZNF302, SLC2A11, MRNIP, VSX1, SHF, ZNF175, ZNF461, ZNF594, SPG7, PHEX-AS1, TARBP1, ZNF662, PRPF39, NDUFA6-DT, PPIP5K1, LINC00665, ZNF781, PLCG1,
ERCC3, CCNL2, NR2C1, ZNF519, WDR33, ZIC4, PPFIA4, GABRA6, RBFADN, ZSCAN26, KRABD5, ZNF585A, PARP2, TSPAN9, CNPY1, SETD5, UBAP1L, ZNF37BP, TAS2R4, PLEKHG5, HNRNPA1L2, MAP3K12, XKR7, ANKS6, PRRT2,
ZNF226, TOP2B, ZNF638, PRMT7, NREP, ETV1, ACAP3, BPTF, TAS2R14, AKT2, PCDHGC4, ZNF285, ZIC3, SRSF5, USP49, TPCN1, PER3, GRIK2, EN2, PCLO, TIAM1, STRC, MAPK8, CCDC175, ADAM22,
MIR124-1HG, RALGPS1, BARHL2, TSC2, CBLN1, ZIC5, RUFY2, MCF2L, PPP1R3E, AKAIN1, ZNF862, LAS1L, CACNA1A, NRXN3, TFAP2E, TRIM67, NPTX1, CBLN3, CNTN6, DTX3, STRCP1, ZIC2, NEUROD1, C20orf204, SLC26A5,
MYT1, NBEA, NICN1, ZNF112, ADAM11, SPIN3, HPS4, MTA1, WBP1, CHN2, TMC2, MKRN7P, CARMIL3, PATJ, FAT2, UCKL1, ZNF497, KCNC1, GRM4, MMP24, ARMCX4, AGK, UPF3A, SYT2, ENO2,
TMEM266, KCNK9, ZFP30, GPATCH8, ZIC1, ZNF512B, GRM1, PAXIP1, MADD, NISCH, SEC31B, ZNF304, RELN, NCAM1-AS1, ZNF83, SRRM3, RBFOX3, KIAA0087, KMT2A, ZNF785, CAMKK2, TMEM145, CELF1, ZNF732, ZP2,
SRRM4, KMT5B, PCDHA2, LINC00304, ZNF702P, GACAT2, SS18L1, TNRC6A, SKOR1, ZNF177, DMTF1, ICA1L, ZNF441, RGS11, LENG8, CERS5, SCN2A, DOCK3, PAX6, ZNF132, GRIPAP1, ZNF544, ZNF814, KCTD2, PRR35,
PAXBP1, ZNF517, UNCX, FSTL5, GABRD, RUNX1T1, GPALPP1, PCDHA8, KCNAB3, TMEM178A, ZNF30, SMCR5, RASGEF1C, TNFRSF25, DISP2, PDE6C, SPHKAP, SLC8A2, CAMK4, FGF17, GPR137C, ZBED8, SRGAP3, R3HDM2, ZRANB2

Transcription factor: ZNF418 (zinc finger protein 418)
